# C7orf60

Organism: Homo sapiens
Source: miEAA, NPInter mature

microRNAs (48):
hsa-miR-106a-3p, hsa-miR-125b-2-3p, hsa-miR-128-3p, hsa-miR-129-5p, hsa-miR-130a-3p, hsa-miR-130b-3p, hsa-miR-144-3p, hsa-miR-148a-3p, hsa-miR-148b-3p, hsa-miR-152-3p, hsa-miR-16-1-3p, hsa-miR-1911-3p, hsa-miR-19a-3p, hsa-miR-19b-1-5p, hsa-miR-202-3p, hsa-miR-205-3p, hsa-miR-2054, hsa-miR-216a-3p, hsa-miR-25-3p, hsa-miR-301a-3p, hsa-miR-301b-3p, hsa-miR-30a-3p, hsa-miR-30d-3p, hsa-miR-30e-3p, hsa-miR-3126-3p,
hsa-miR-3145-3p, hsa-miR-361-3p, hsa-miR-363-5p, hsa-miR-3666, hsa-miR-367-3p, hsa-miR-3681-3p, hsa-miR-380-3p, hsa-miR-4295, hsa-miR-431-5p, hsa-miR-432-3p, hsa-miR-454-3p, hsa-miR-4782-5p, hsa-miR-532-3p, hsa-miR-548c-3p, hsa-miR-548d-3p, hsa-miR-548g-3p, hsa-miR-548x-3p, hsa-miR-590-3p, hsa-miR-605-5p, hsa-miR-655-3p, hsa-miR-92a-1-5p, hsa-miR-92b-3p, hsa-miR-98-5p
